# glutaryl-CoA dehydrogenase activity

Organism: Caenorhabditis elegans
Source: Gene Ontology annotations
Aspect: molecular function
Evidence codes: IBA biological aspect of ancestor; IEA electronic annotation

Catalysis of the reaction: glutaryl-CoA + 2 H+ + oxidized [electron-transfer flavoprotein] = (2E)-butenoyl-CoA + CO2 + reduced [electron-transfer flavoprotein].

Genes annotated directly (1):
- F54D5.7 (putative glutaryl-CoA dehydrogenase, mitochondrial): enables, IEA; IBA

Identifier: GO:0004361
Parent terms: is a acyl-CoA dehydrogenase activity
